Compound: Aclidinium bromide
Species: Homo sapiens
Database: DSigDB
Evidence: text mining of abstracts

Genes named with it (1):
- ARCN1 (archain 1 coat protein complex I subunit delta): PMID 22275272, 21183326, 19683590, 21903737, 23679347, 22320148
